Transcription factor: ZBTB17 (zinc finger and BTB domain containing 17)
Species: Homo sapiens
Database: ChEA3, Enrichr query co-occurrence library
Content: the 300 genes that most often appear with the factor in gene lists submitted for enrichment analysis

Co-occurring genes (299):
BHLHE40, NCOA3, HOOK2, HHAT, TRAF3, JUN, JUNB, PXDN, NCOR2, DDR2, EGR1, MRTFA, PKN1, SMAD3, LRIG1, DDOST, POLR1B, NR5A1, ID3, PRKCSH, CDKN1A, CHD6, ITM2C, FOS, LMNA,
DNPEP, SLC2A1, PLEC, MRPS12, NOTCH1, MELTF, PRNP, PLPPR3, SREBF1, GNPDA1, GADD45A, DDIT4, MIB2, DUSP12, EPRS1, SGK1, FANCA, NFKB2, HOOK1, CROCC, MYC, AURKB, CTDSP2, ATF3, ARID1A,
KLF4, PTP4A3, GDF15, PDPK1, BCL6, AHDC1, KLF6, NEURL1, GADD45B, PHC2, AGRN, ZMIZ1, MEF2D, RARA, PDE4DIP, SBNO2, TCF7L1, ZFP36L1, KDM6B, NR4A1, EHD1, RERE, NAPSA, MAP7D1, EFHD2,
EPHA2, CEBPB, SPEN, TINAGL1, MRPS7, CLIC4, TRIM28, PGAP3, GADD45G, ABCB1, DOT1L, UBTF, COLEC11, VEGFA, CACNA1A, PITRM1, SQSTM1, ZFHX3, PKM, FSCN1, ZMYND8, IRF1, RPS6KA1, SMAD7, RELA,
UBR4, SRCAP, FOSL2, SMARCA4, CELSR1, NDRG1, HSPG2, ACTB, FOXO3, LYPLA2, MKNK2, PEX14, SRMS, ID2, GSE1, ID1, ACAP3, POLR1G, E4F1, BRD2, JUND, EFNA2, VPS37B, TNK2, BTG2,
NFKBIA, HIF1A, TNIP1, ZBTB7A, IRS2, ADRM1, ENO1, DDIT3, HMGA1, PIK3R1, MAD1L1, BAIAP2, PLEKHM2, DHX8, DVL1, NR1H2, CCND1, CITED2, DHRS3, DUSP6, MTOR, CKB, CD44, PIM3, KLHL21,
CSTB, SOX4, AHNAK, DHX15, DLEC1, DPYSL2, ACOT7, MAP4K4, STAT1, MRPL41, MYH9, ATAD3A, ECE1, PFKFB3, POLRMT, PRDM2, NADK, CSRNP1, RUNX1, SMIM29, IRF7, MLF2, ACTN1, STAT3, PIGU,
HIVEP3, E2F2, PTPRF, SDF4, TFRC, GRK2, BCL3, MAP3K6, PGF, CD82, ARHGEF10L, MARCKSL1, FBF1, DNMT3A, KLF10, NFATC1, FLNB, SSBP3, STK40, PNKP, SCRIB, KDM5B, PARP1, VIM, HSPB1,
CIC, FASN, RBM38, NIBAN2, SPSB1, ALDOA, ETS1, STK11, KHSRP, TSC22D1, ZBTB48, RXRA, BCAR3, KMT2B, HIVEP2, CHD4, CCND2, ANKRD11, TCIRG1, ZC3H12A, MTCH1, AKT1, IER2, CTDP1, TLE3,
PFKP, IER3, NR3C1, TRIM8, NFKB1, AGO2, ARHGEF2, ZFP36, FURIN, FKBP5, PTPN1, CHEK2, PRMT1, BIN1, GSN, DGKZ, KDM1A, AGAP3, RHOB, GTPBP4, CSNK1E, GATD3, SOCS3, MCL1, DMAP1,
GC, MIDN, MNT, MOV10, EIF4G3, RAP1GAP, KLF13, SIN3A, LMO4, ERRFI1, NRP1, ZC3H3, INTS1, ELL, PPP1R15A, ATP1A1, KIF1B, PIK3CD, PLK3, REXO2, MIIP, ADM, BCAR1, MAFF, DUSP5,
MAP2K3, CBX4, HNRNPU, CASZ1, UBE4B, FGFR1, ARID5B, NFIC, MYO18A, MED15, ETS2, AURKAIP1, CTNNB1, LAMA5, NR4A2, CAPZB, ISG15, BTG1, RNASE12, MAPK8IP3, LZTS2, SH3BGRL3, GTF2B, CHD7
